Organism: Homo sapiens
Source: Harmonizome dataset GEO Signatures of Differentially Expressed Genes for Diseases
Set type: disease perturbation
Association: gene-disease associations by differential expression of gene following disease perturbation
Measurement: gene expression by microarray

Increased expression (300):
TNNI2, NFAT5, ZNF397, TTC24, LRP3, BAX, PALS1, GNB4, U2SURP, CHST12, CFAP126, HEATR6, SLC5A7, TKTL2, ZFHX3, GATAD1, RCOR1, PIAS2, UBE2D2, SLC30A6, VEGFA, AIG1, SPMIP7, RPS6KA2, EDEM3,
CDH20, M6PR, LRFN4, TDRKH, FAIM, LOC100130560, ST6GAL1, CX3CL1, TCF20, H4C11, PLEKHA8, CSMD1, NOL3, ANAPC4, PRPSAP2, OR2T1, RASL10B, RPS16, TCN2, CEBPA, PLPP3, SRSF11, SSPN, PLIN4, ITFG1,
MAP4K5, ISLR2, STT3B, RNASEH2C, PTPRR, TRIM68, ZNF275, USP4, HAPLN2, PSG6, AFTPH, FZD5, MRFAP1, RPL13, GML, SLC4A4, MAGEB1, GABRA2, MRE11, DGUOK, TMEM248, HSD17B12, EZH1, MRPL46, LPIN2,
CCL24, HROB, BNIP2, INTS9, CD200, DCTN3, PLRG1, ADRA1A, NET1, OLA1, FECH, SMC5, DNAJB2, UNC93B1, LCORL, TRPV4, ZYG11B, MOSPD1, PEX14, PARP1, CAPG, IRX2, UQCRC1, PPP1R13L, COL2A1,
TMEM163, MSRB3, MARCHF3, MYH2, PGPEP1, PSEN1, GPR63, RAB21, ODR4, AHCTF1, ACADSB, UFM1, LRP2, AP1G2, TRIM39, CEMIP2, PCOLCE, EEA1, DCTN5, MOGAT2, MDM2, HPSE2, SPC24, KIF20A, FRYL,
UBE2E3, HMGB2, RIMS2, TRPC3, RBFOX1, UCN, LGTN, BST1, HSPB7, HRH3, CLN3, PPP3CC, MIB1, LIMS1, JMJD1C, MEST, FLRT2, GUCY1A2, REC8, NPPA, CNBP, EME2, SPATA13, C20orf181, PAFAH1B3,
GPS1, GUCA1B, CRYBA4, SNAP25, PVR, ZNF432, TRPM4, CD69, LSM3, STRN, MAP3K20, ATAT1, ARL11, CRHBP, TWF1, SMARCA2, DCP1A, SLC37A2, MTCH2, TM6SF1, LPCAT3, BTNL3, MRPL45, WTAP, KPNB1,
CD200R1, PAPOLG, CDK5R1, ALDH7A1, DMTF1, MAP3K10, LOC284561, F13B, PPP2R2B, GUCA2B, CNOT7, ERCC5, ATXN1L, MAEL, GYG1, ZNF729, WDR47, AKT1, CMIP, NAB2, ARHGEF6, CRAT, ALKBH7, CCKBR, ZNF23,
AVPR2, PRC1, KPNA7, ERVH48-1, PCNT, RBM15, GNG8, RGS17, DOCK9, NKX2-5, ATXN7L1, KIF2A, TMEM185A, PLEKHG3, SPEG, PDE2A, NDUFS6, LAPTM4B, CYB561D2, SNX24, YTHDF3, GSTM2, SORT1, C7, ATP7A,
CINP, PYGO2, NIT2, RETNLB, KBTBD11, DNPEP, EIF4E2, MXD4, LNX1, HEY1, SNRPN, POLD2, ARF1, FHOD3, GNPNAT1, APOBEC2, COX7A2L, VPS13D, COPS7A, JAM3, LRRC27, CDS2, RAB32, HS3ST5, OSMR,
NAT8, RPN1, POU3F3, DNAJC7, POP4, LARP1, JUP, DYNLL2, IRX1, IRF6, TTC32, SLC2A5, PELP1, GRB10, DR1, MIOX, MAST4, C1orf21, LST1, PDK2, SPRR1B, FAM135A, TRPC1, ANKRD33B, AQP5,
ATP6V1E1, DNMT1, CAPN10, PNP, FOXC2, TUBA3E, EBF3, ATP5PB, IL19, SAFB2, POLR2E, CCR3, TSLIG3A, CCKAR, ARID3A, MCMDC2, LMLN, TROAP, FNDC8, CKS1B, KRT75, DOHH, MDFIC, RECQL4, ATP6V0D1

Decreased expression (300):
TH, PRORP, TESK2, RHBDD1, MMP3, SMARCAL1, RALA, TGOLN2, RPL11, MEX3B, HLA-DQB1, ATP1A2, KLHL3, REL, NDOR1, CCNJ, MACROD1, PHKA1, PSMG2, PIM1, CBLB, CARD8, CACNG1, VPS54, SPTLC1,
SOX7, SKIL, CHMP5, UNC119, SERF2, DNAJB1, FBXO9, NAA30, BACH1, DEDD, NCOA2, GRIK1, MOCS1, GTF2A2, HSPA1A, MBTD1, THBS4, GDI1, FYCO1, PDSS2, SDAD1, WDR4, CAST, CEP120, NDUFA11,
RPL7A, DCAF6, ZNF862, BMP1, NME7, DNTT, SLC39A4, GNAO1, URGCP, ZFP36L1, GLYR1, CNST, DMBT1, DGKB, DPH1, PTGS1, GSTM3, C8orf76, TRAF3, GATA5, ZYX, OSBPL8, NRIP3, ATAD2B, HDHD5,
SLC17A4, MAP1B, PCSK6, PPFIA3, CDT1, TNNT3, TMTC3, PARD6A, SELENOH, KRR1, HIGD1A, POU5F1P3, ZSWIM7, KLRC3, TFPT, POLR3G, KLF10, PPARGC1A, KCTD4, MBTPS2, TNIP3, ELAVL1, SH3BGR, SLC19A3, SULT1B1,
OXGR1, DOK4, CD70, CYB5R1, OXLD1, HES2, SECISBP2, HOXD13, TMA7, ITPKC, FCAMR, SH3GLB1, EFEMP2, SLAMF7, SLC20A1, UBQLN2, DUSP19, EIF3K, PSMB4, TUSC3, SLC26A6, CHRNB2, TBC1D12, NMD3, MTAP,
LINC00294, DIS3, AK2, PSTPIP2, SPRED2, EBP, EPS8L1, BPIFB1, GZMM, PA2G4, SOX3, GMEB2, STAG3, POLG, ITGAM, UBE2M, EML5, NKX2-1, SH3GL3, ZSWIM5, BCLAF1, AARSD1, DPPA5, COPS6, ZNF576,
LAP3, HECW1-IT1, RAB27B, DOCK11, CYTH3, FGD1, PSMD12, PLEKHG1, FLRT1, USP46, WDR41, PLA1A, GLIPR1, HYLS1, CPN2, PPP2R1B, GRIN3B, LRRC4B, TMEM39B, CHRD, UPF2, PDLIM1, ERLIN1, PDLIM5, TGFBI,
UTP14A, SMARCB1, TGFB3, RHAG, TNS1, SMNDC1, DNAJB13, CCNT2, BBS9, RHOH, MAL, LMNB1, TRMO, CEP72, SERPINB6, SF3B5, NUFIP2, ACY3, CACNA1A, VCX3A, PUF60, DCAF4, LCLAT1, FGF2, APOBEC3H,
ATXN10, NSMCE1, DNAJC8, GBP2, SUPV3L1, DUSP23, SCN3B, NDUFB4, MATN1-AS1, EZR, SON, RPL5, SLC2A9, HSD3B2, KIF1A, UXS1, TENT2, TP53RK, ASXL3, INSIG2, NDUFA12, ATP8B3, SLA, MORC4, MMP26,
CDC25B, TUBG1, NAP1L1, NTRK2, EIF2S2, GLI3, ECRG4, FGFR4, CYB5R4, PDE1A, TRIM14, QKI, THEM5, CIB2, WASF3, BRD3, HECTD1, NGDN, KRTAP2-4, ZDHHC17, AFAP1, FIGNL1, NR2E1, ACTR10, PHEX,
GLMP, ZFP91, RIT2, EPHA1, TGFBR1, PEX12, COL4A6, NDUFB1, B3GAT1, EPHA4, KDM3B, SLC35B4, PTPN22, GDNF, LDB3, IFIT2, PTAR1, HIVEP1, MACROH2A1, RNF14, PDCD6, TIAL1, HPSE, LOC286059, LIPH,
BCAR1, IL2RG, APH1B, SPG7, ACTN3, MRPL20, CSDE1, CREBBP, ILRUN, TCAP, ANXA4, AREG, PROS1, BRAP, KGD4, ADHFE1, BASP1, TNFRSF10A, PSMD6, P4HA1, DHODH, CACNB2, SETDB1, KDM4C, NUP93

Set: Adenocarcinoma of lung_Lung Tissue_GSE11969
Study: GSE11969
Link: http://www.ncbi.nlm.nih.gov/geo/query/acc.cgi?acc=GSE11969
